Organism: Homo sapiens
Source: Harmonizome dataset Pathway Commons Protein-Protein Interactions
Set type: interacting protein
Association: protein-protein associations from low-throughput or high-throughput protein-protein interaction data
Measurement: association by data aggregation

Genes (1124):
AAK1, AAMP, ABCD3, ABRAXAS2, ACACA, ACADM, ACAT1, ACLY, ACOX1, ACTA2, ACTB, ACTBL2, ACTN1, ACTN4, AGL, AGO1, AGO2, AGO3, AHCY, AHNAK, AHSA1, AIFM1, AIMP1, AIMP2, ALB,
ALDH1B1, ALDH2, ALDH3A2, ALDH9A1, ALDOA, ALDOC, ALYREF, AMPD1, ANAPC1, ANK2, ANKFY1, ANP32A, ANXA1, ANXA2, ANXA4, ANXA7, AP2A1, AP2B1, AP2M1, APOBEC3B, ARAP1, ARF1, ARF3, ARFGEF2, ARG1,
ARL15, ASAH1, ASAP1, ASB18, ATG16L1, ATG3, ATG4A, ATG4B, ATG7, ATP1A1, ATP1A2, ATP2A2, ATP5F1A, ATP5F1B, ATP5F1C, ATP5MG, ATP5PO, ATP6V1G2, AURKA, AURKB, AZGP1, AZI2, B3GNT9, BABAM1, BABAM2,
BAG4, BCAP31, BCAS2, BCKDHA, BCL2L2-PABPN1, BCR, BEND5, BMP2K, BRIX1, BTK, BUB3, C10orf90, C18orf32, C1QBP, C8orf33, CACYBP, CAD, CALCOCO2, CALML5, CALR, CALU, CAMK1D, CAMK2D, CAMK2G, CAMKK2,
CAND1, CANX, CAPRIN1, CAPZB, CARM1, CAT, CAVIN1, CBL, CBR1, CBR3, CBS, CCT2, CCT3, CCT4, CCT5, CCT6A, CCT7, CCT8, CD2AP, CDC5L, CDK3, CDK4, CDSN, CEP126, CEP55,
CFL1, CFTR, CHD4, CHLSN, CHMP2A, CHTOP, CIRBP, CIZ1, CKAP4, CKB, CLIC1, CLINT1, CLPX, CLTC, CLTCL1, CNN3, CNOT1, COA6, COPA, COPB1, COPB2, COPE, COPS5, COPS6, CORO1C,
COXFA4, CPAP, CPSF1, CPSF6, CRKL, CRMP1, CSE1L, CSNK2A1, CSNK2A2, CSTA, CSTB, CTPS1, CTSA, CTSD, CTTN, CUL1, CUL2, CUL3, CUL4A, CUL4B, CUL5, CUL9, CYB5R4, CYP2C8, CYP4Z2P,
DAP3, DARS1, DARS2, DAZAP1, DCD, DCUN1D1, DDB1, DDOST, DDR1, DDX1, DDX17, DDX20, DDX21, DDX24, DDX27, DDX39B, DDX3X, DDX3Y, DDX4, DDX41, DDX5, DENND3, DGAT2L7P, DHX15, DHX30,
DHX36, DHX57, DHX8, DHX9, DKC1, DLAT, DLD, DLST, DNAAF4, DNAJA1, DNAJA2, DNAJA3, DNAJB1, DNAJB11, DNAJC10, DNAJC13, DNAJC7, DNM2, DNM3, DOCK7, DOK1, DOK7, DPF2, DSC1, DSC2,
DSG1, DSG4, DSP, DUT, DYNC1H1, DYNC1I2, DYNC1LI1, DYNC1LI2, DYNLL1, EBNA1BP2, ECH1, ECPAS, EEF1A1, EEF1A1P5, EEF1A2, EEF1B2, EEF1D, EEF1G, EEF2, EFTUD2, EHBP1L1, EIF2AK2, EIF2B1, EIF2B2, EIF2B3,
EIF2B4, EIF2B5, EIF2S3, EIF3A, EIF3B, EIF3C, EIF3D, EIF3E, EIF3G, EIF3H, EIF3I, EIF3L, EIF4A1, EIF4G1, EIF5A, EIF5A2, EIF5B, EIF6, EIPR1, ELAVL1, ELOB, ENO1, ENO2, EPDR1, EPPK1,
EPRS1, ERG28, ERH, EWSR1, EXOSC1, EXOSC10, EXOSC2, EXOSC3, EXOSC4, EXOSC9, EZR, F7, F8, FAM120A, FAM91A1, FASN, FAU, FBL, FBXO22, FER, FLCN, FLG, FLG2, FLII, FLNA,
FLNB, FLNC, FNIP1, FOXK1, FOXK2, FTO, FTSJ3, FUS, FYB1, FYCO1, G3BP1, G3BP2, GAB1, GAB2, GABARAP, GABARAPL1, GABARAPL2, GAK, GANAB, GAPDH, GAR1, GARS1, GART, GBP2, GCN1,
GDI2, GEMIN4, GEMIN5, GFAP, GFM1, GGH, GLA, GLO1, GM2A, GMDS, GMPPA, GMPS, GNL3, GOLGA2, GOLGB1, GPC4, GPC6, GPI, GPRASP1, GPRC5A, GRB2, GRSF1, GRWD1, GSK3A, GSK3B,
GSN, GSTP1, GTF2I, GTF3C3, GTPBP4, GUCY2F, GYG1, GYS1, H1-0, H1-10, H1-2, H1-4, H2AC4, H2AZ2, H2BC13, H2BC21, H4C6, HACD3, HADHA, HADHB, HAT1, HAX1, HBD, HDAC6, HERC2,
HLA-B, HMGB1, HNRNPA0, HNRNPA1, HNRNPA1L2, HNRNPA2B1, HNRNPA3, HNRNPAB, HNRNPC, HNRNPCL1, HNRNPD, HNRNPDL, HNRNPF, HNRNPH1, HNRNPH2, HNRNPH3, HNRNPK, HNRNPL, HNRNPM, HNRNPR, HNRNPU, HNRNPUL1, HNRNPUL2, HP1BP3, HPRT1,
HRNR, HSD17B10, HSD17B4, HSDL2, HSP90AA1, HSP90AA2P, HSP90AB1, HSP90AB2P, HSP90B1, HSPA1B, HSPA1L, HSPA2, HSPA4, HSPA4L, HSPA5, HSPA6, HSPA7, HSPA8, HSPA9, HSPB1, HSPD1, HSPE1, HSPG2, HSPH1, HUWE1,
HYOU1, IARS1, IDS, IGF2BP1, IGF2BP2, IGF2BP3, IGHG2, IGHM, IGKV1-5, IKBKE, ILF2, ILF3, IMPDH2, IPO5, IPO7, IQCB1, IQGAP1, IQGAP2, IQSEC1, IRF3, IRGQ, IRS4, JUP, KARS1, KBTBD6,
KCNH2, KCTD9, KEAP1, KHDRBS1, KHSRP, KIF5B, KLHL12, KPNA2, KPNB1, KRT1, KRT10, KRT13, KRT14, KRT15, KRT16, KRT17, KRT18, KRT19, KRT2, KRT24, KRT27, KRT3, KRT31, KRT33A, KRT33B,
KRT35, KRT36, KRT4, KRT5, KRT6A, KRT6B, KRT6C, KRT7, KRT71, KRT75, KRT76, KRT77, KRT78, KRT8, KRT80, KRT82, KRT85, KRT9, KTN1, KYAT3, LAMB2, LANCL1, LARP1, LARP4B, LARS1,
LCP2, LDHA, LDHB, LETM2, LGALS3, LGALS3BP, LGALS7B, LGMN, LIMA1, LIN7A, LLGL1, LMNA, LRRC15, LRRC47, LRRK1, LSM2, LTV1, LUC7L2, LYAR, LYZ, MACC1, MAD1L1, MAN1B1, MAP1A, MAP1B,
MAP1LC3A, MAP1LC3B, MAP1S, MAP3K11, MAP3K3, MAP4, MAP7D1, MAPK13, MAPK14, MAPK8, MARCKS, MARK2, MARK3, MARK4, MARS1, MAT2A, MATR3, MCCC2, MCM2, MCM3, MCM5, MDH2, MDN1, MED21, MELK,
MIF, MLEC, MMP2, MOV10, MPP2, MRE11, MRPS11, MRPS14, MRPS22, MRPS27, MSH6, MTAP, MTHFD1, MTHFD1L, MTPN, MTREX, MVP, MYBBP1A, MYCBP2, MYH9, MYL6, MYL6B, MYO1B, MYOT, NACA,
NAP1L1, NAP1L4, NASP, NAT10, NBR1, NCBP1, NCKIPSD, NCOA5, NCOA7, NEDD4, NEDD8, NEK1, NEK9, NFKB1, NHERF2, NIF3L1, NIP7, NIPSNAP1, NIPSNAP2, NKRF, NME1, NME4, NOC3L, NOM1, NONO,
NOP2, NPM1, NQO2, NRF1, NSMAF, NSUN2, NUAK1, NUCB1, NUCLEOLIN, NUDC, NUDT1, NUDT16L1, NUDT21, NUMA1, NUP210, NUP214, NUP88, NXF1, OAT, OCIAD2, P4HB, PABPC1, PABPC4, PABPN1, PACS1,
PAICS, PAIP2, PALM2AKAP2, PARP1, PCBD1, PCBP1, PCBP2, PCMT1, PCNA, PDCD6, PDCD6IP, PDHB, PDIA3, PDIA4, PDIA6, PDPK1, PDXK, PEBP1, PEF1, PFKP, PFN1, PFN2, PGAM1, PGAM2, PGK1,
PHB1, PHB2, PHGDH, PIGK, PIK3R1, PIK3R2, PIM1, PIN1, PIP, PKM, PKN1, PKN2, PKP1, PLEC, PLOD1, PLOD3, PLRG1, PLS3, PLSCR1, POF1B, POFUT2, POLD1, POLR1A, POLR1C, POLR2A,
POLR2B, POLR2E, PPA1, PPIA, PPL, PPP1CA, PPP1CC, PPP2CA, PPP2R1A, PPP2R2B, PPP3CB, PPP4R4, PRDX1, PRDX2, PRDX3, PRDX4, PRDX6, PRH2, PRKAA1, PRKAA2, PRKAB1, PRKAB2, PRKACA, PRKAG1, PRKAG2,
PRKAR2A, PRKCA, PRKCD, PRKCI, PRKCSH, PRKCZ, PRKD1, PRKDC, PRMT1, PRMT5, PRPF19, PRPF38B, PRPF39, PRPF6, PRPF8, PRPH, PRRC2C, PSIP1, PSMA2, PSMA4, PSMA6, PSMA7, PSMB1, PSMB2, PSMB4,
PSMB5, PSMC1, PSMC2, PSMC3, PSMC4, PSMC5, PSMC6, PSMD1, PSMD11, PSMD12, PSMD13, PSMD2, PSMD3, PSMD4, PSME2, PSME3, PSPC1, PSTPIP2, PTBP1, PTK2B, PTPN11, PTPN6, PTPRA, PUF60, PURA,
PWP1, PYGL, QARS, QPCT, RAB11FIP5, RAB15, RAB1A, RAB33B, RAB39A, RAB3GAP2, RAB7A, RACK1, RAD21, RAE1, RAN, RANBP2, RANBP6, RANGAP1, RARS1, RASSF1, RASSF5, RBBP4, RBBP6, RBBP7, RBM12B,
RBM14, RBM15, RBM15B, RBM22, RBM28, RBM3, RBM34, RBM39, RBM4B, RBMX, RBMXL2, RCBTB1, RCC2, RCN1, RCN2, RDX, RFC1, RFC2, RFC4, RFC5, RNMT, RNPS1, RO60, ROCK2, RPF2,
RPL10, RPL10A, RPL10L, RPL11, RPL12, RPL13, RPL13A, RPL14, RPL15, RPL17, RPL18, RPL18A, RPL19, RPL21, RPL22, RPL23, RPL23A, RPL24, RPL26L1, RPL27, RPL27A, RPL28, RPL3, RPL30, RPL31,
RPL34, RPL35A, RPL36, RPL37A, RPL38, RPL4, RPL5, RPL6, RPL7, RPL7A, RPL7L1, RPL8, RPLP0, RPLP1, RPLP2, RPN1, RPN2, RPS10, RPS11, RPS12, RPS13, RPS14, RPS15A, RPS16, RPS17,
RPS18, RPS19, RPS2, RPS20, RPS21, RPS23, RPS24, RPS25, RPS26, RPS27, RPS28, RPS29, RPS3, RPS3A, RPS4X, RPS5, RPS6, RPS6KA1, RPS6KA3, RPS6KA4, RPS6KA6, RPS7, RPS8, RPS9, RPSA,
RPTN, RRBP1, RRP1, RRS1, RSL1D1, RTCB, RTRAF, RUVBL1, RUVBL2, RYR2, S100A11, S100A16, S100A7, S100A8, S100A9, SAFB, SAFB2, SAMHD1, SARNP, SDF4, SDHA, SDHB, SEC23A, SEC23B, SEC24A,
SEC24B, SEC24C, SEC31A, SEC61A1, SERBP1, SERPINA12, SERPINB13, SERPINB2, SERPINB3, SERPINB4, SERPINH1, SET, SF3A1, SF3B1, SF3B2, SF3B3, SF3B4, SFN, SFPQ, SGPL1, SHC1, SHMT1, SIK2, SIK3, SKAP2,
SLC16A1, SLC25A13, SLC25A3, SLC25A5, SLC25A6, SLK, SMARCA4, SMARCB1, SMARCC1, SMARCC2, SMC1A, SMC4, SNHG32, SNRNP200, SNRNP27, SNRNP70, SNRPA, SNRPB, SNRPC, SNRPD1, SNRPD2, SNRPD3, SNRPE, SNRPF, SNRPG,
SNX4, SPAG17, SPATA7, SPR, SPTAN1, SPTBN1, SPTLC1, SQOR, SQSTM1, SRC, SRP14, SRP9, SRPK1, SRPX, SRRM2, SRRT, SRSF1, SRSF10, SRSF11, SRSF2, SRSF3, SRSF4, SRSF5, SRSF7, SRSF9,
SSB, SSBP1, SSR4, STAT5B, STAU1, STBD1, STIP1, STK10, STK3, STK4, STRAP, STRBP, SUB1, SUPT16H, SURF4, SYK, SYNCRIP, TAF15, TAGLN2, TANK, TARDBP, TBC1D15, TBC1D2B, TBK1, TBKBP1,
TCP1, TECR, TEFM, TENM3, TEX10, TF, TGM1, TGM3, THEM6, THOC6, TIA1, TIAL1, TIMM50, TMC1, TMED10, TMED2, TMED9, TMEM109, TMEM160, TMEM43, TMPO, TNIK, TNK1, TNK2, TNPO1,
TNRC6B, TOP1, TP53BP1, TPI1, TPR, TRA2A, TRAF3, TRAF6, TRAP1, TRIM21, TRIM25, TRIM28, TRIM41, TRIM45, TRIM68, TSG101, TSGA10, TSLIG3A, TSLIG3B, TSR1, TSR2, TSSK2, TTBK2, TTN, TUBA1A,
TUBA1B, TUBA1C, TUBA3C, TUBA4A, TUBB, TUBB1, TUBB2A, TUBB4B, TUBB6, TUFM, TUT4, TXN, U2AF1, U2AF2, U2SURP, UBA1, UBA5, UBA52, UBASH3B, UBB, UBC, UBD, UBE2L3, UBE3A, UBR4,
ULK3, UNC80, UPF1, USP9X, VAT1, VCP, VDAC2, VIM, VOPP1, VPS51, VPS52, VPS53, VPS54, VSIG8, VTN, WBP2, WDFY3, WDR11, WDR45B, WDR48, WDR5, WDR62, WDR77, WRNIP1, XPNPEP3,
XPO1, XPO5, XRCC5, XRCC6, XRN2, YAE1, YBEY, YBX1, YBX3, YLPM1, YTHDC2, YTHDF2, YWHAB, YWHAE, YWHAG, YWHAQ, YWHAZ, ZC3H4, ZC3HAV1L, ZCCHC8, ZNF207, ZNF326, ZNF510, ZNF638

Set: TFG
TRK-fused gene. There are several documented fusion oncoproteins encoded partially by this gene. This gene also participates in several oncogenic rearrangements resulting in anaplastic lymphoma and mixoid chondrosarcoma, and may play a role in the NF-kappaB pathway. Multiple transcript variants have been found for this gene. [provided by RefSeq, Sep 2010] (NCBI Entrez Gene Database, 10342)
Link: http://www.ncbi.nlm.nih.gov/gene/10342
